breast medullary carcinoma
Homo sapiens, Harmonizome dataset DISEASES Text-mining Gene-Disease Association Evidence Scores

Set type: disease
Association: gene-disease associations from automated text-mining of biomedical literature
Measurement: association by text-mining

Genes (11):
- IGLV7-43 (immunoglobulin lambda variable 7-43)
- PIDD1 (p53-induced death domain protein 1)
- MIB1 (MIB E3 ubiquitin protein ligase 1)
- IGHV3-30 (immunoglobulin heavy variable 3-30)
- GZMB (granzyme B)
- PRF1 (perforin 1)
- ERBB2 (erb-b2 receptor tyrosine kinase 2)
- FASLG (Fas ligand)
- IGHV5-51 (immunoglobulin heavy variable 5-51)
- BRCA1 (BRCA1 DNA repair associated)
- PGR (progesterone receptor)
